Gene set: POLYCYSTIC KIDNEY DISEASE
Species: Homo sapiens
Database: Enrichr library ClinVar 2025
Set type: genes associated with a disease
Resource: https://www.ncbi.nlm.nih.gov/clinvar/

Genes (16):
- ANO5 (anoctamin 5)
- CC2D2A (coiled-coil and C2 domain containing 2A)
- CEP290 (centrosomal protein 290)
- DNAJB11 (DnaJ heat shock protein family (Hsp40) member B11)
- DZIP1L (DAZ interacting zinc finger protein 1 like)
- GANAB (glucosidase II alpha subunit)
- IFT140 (intraflagellar transport 140)
- LRP5 (LDL receptor related protein 5)
- MKKS (MKKS centrosomal shuttling protein)
- NEK8 (NIMA related kinase 8)
- NPHP3 (nephrocystin 3)
- PKD1 (polycystin 1, transient receptor potential channel interacting)
- PKHD1 (PKHD1 ciliary IPT domain containing fibrocystin/polyductin)
- PRKD2 (protein kinase D2)
- SHOC2 (SHOC2 leucine rich repeat scaffold protein)
- TSC2 (TSC complex subunit 2)
